Set: positive regulation of cell migration (GO:0030335)
Species: Drosophila melanogaster
Database: FlyEnrichr library GO Biological Process GeneRIF
Set type: genes linked to the term through PubMed papers that mention both

Genes (12):
sog, shi, hh, bnl, ttk, Npc1a, Pax, dpp, mirr, fz, tsg, tld
